Curated gene-disease associations, Comparative Toxicogenomics Database
Organism: Homo sapiens

CHARCOT-MARIE-TOOTH DISEASE, AXONAL, TYPE 2V: NAGLU (OMIM 616491)
CHARCOT-MARIE-TOOTH DISEASE, AXONAL, TYPE 2W: HARS1 (OMIM 616625)
CHARCOT-MARIE-TOOTH DISEASE, AXONAL, TYPE 2X: SPG11 (OMIM 616668)
CHARCOT-MARIE-TOOTH DISEASE, AXONAL, TYPE 2Y: VCP (OMIM 616687)
CHARCOT-MARIE-TOOTH DISEASE, AXONAL, TYPE 2Z: MORC2 (OMIM 616688)
CHARCOT-MARIE-TOOTH DISEASE, AXONAL, WITH VOCAL CORD PARESIS, AUTOSOMAL RECESSIVE: GDAP1 (OMIM 607706)
CHARCOT-MARIE-TOOTH DISEASE, DEMYELINATING, TYPE 4B3: SBF1 (OMIM 615284)
CHARCOT-MARIE-TOOTH DISEASE, DEMYELINATING, TYPE 4F: PRX (OMIM 614895)
CHARCOT-MARIE-TOOTH DISEASE, DEMYELINATING, TYPE 4K: SURF1 (OMIM 616684)
CHARCOT-MARIE-TOOTH DISEASE, DOMINANT INTERMEDIATE E: INF2 (OMIM 614455)
CHARCOT-MARIE-TOOTH DISEASE, DOMINANT INTERMEDIATE F: GNB4 (OMIM 615185)
CHARCOT-MARIE-TOOTH DISEASE, RECESSIVE INTERMEDIATE B: KARS1 (OMIM 613641)
CHARCOT-MARIE-TOOTH DISEASE, RECESSIVE INTERMEDIATE C: PLEKHG5 (OMIM 615376)
CHARCOT-MARIE-TOOTH DISEASE, RECESSIVE INTERMEDIATE D: COX6A1 (OMIM 616039)
CHARGE Syndrome: CHD7 (PMID 16615981, 21532573)
CHILBLAIN LUPUS 2: SAMHD1 (OMIM 614415)
CHITAYAT SYNDROME: ERF (OMIM 617180)
CHOANAL ATRESIA AND LYMPHEDEMA: PTPN14 (OMIM 613611)
CHOLESTASIS, BENIGN RECURRENT INTRAHEPATIC, 2: ABCB11 (OMIM 605479)
CHOLESTASIS, PROGRESSIVE FAMILIAL INTRAHEPATIC, 4: TJP2 (OMIM 615878)
CHOLESTASIS, PROGRESSIVE FAMILIAL INTRAHEPATIC, 5: NR1H4 (OMIM 617049)
CHONDRODYSPLASIA WITH JOINT DISLOCATIONS, GPAPP TYPE: BPNT2 (OMIM 614078)
CHONDRODYSPLASIA WITH PLATYSPONDYLY, DISTINCTIVE BRACHYDACTYLY, HYDROCEPHALY, AND MICROPHTHALMIA: HDAC6 (OMIM 300863)
CHOPS SYNDROME: AFF4 (OMIM 616368)
CHOREA, CHILDHOOD-ONSET, WITH PSYCHOMOTOR RETARDATION: GPR88 (OMIM 616939)
CHROMOSOME 16p12.1 DELETION SYNDROME, 520-KB: FRA16E (OMIM 136570)
CHROMOSOME 20q11-q12 DELETION SYNDROME: EPB41L1 (OMIM 614257)
CHRONIC ATRIAL AND INTESTINAL DYSRHYTHMIA: SGO1 (OMIM 616201)
CHRONIC RECURRENT MULTIFOCAL OSTEOMYELITIS 2, WITH PERIOSTITIS AND PUSTULOSIS: IL1RN (OMIM 612852)
CILIARY DYSKINESIA, PRIMARY, 14: CCDC39 (OMIM 613807)
CILIARY DYSKINESIA, PRIMARY, 15: CCDC40 (OMIM 613808)
CILIARY DYSKINESIA, PRIMARY, 16: DNAL1 (OMIM 614017)
CILIARY DYSKINESIA, PRIMARY, 17: DNAAF19 (OMIM 614679)
CILIARY DYSKINESIA, PRIMARY, 18: DNAAF5 (OMIM 614874)
CILIARY DYSKINESIA, PRIMARY, 19: DNAAF11 (OMIM 614935)
CILIARY DYSKINESIA, PRIMARY, 20: ODAD1 (OMIM 615067)
CILIARY DYSKINESIA, PRIMARY, 21: DRC1 (OMIM 615294)
CILIARY DYSKINESIA, PRIMARY, 22: ZMYND10 (OMIM 615444)
CILIARY DYSKINESIA, PRIMARY, 23: ODAD2 (OMIM 615451)
CILIARY DYSKINESIA, PRIMARY, 24: RSPH1 (OMIM 615481)
